Cell type: T cell, Uterus
Species: Mus musculus
Database: CellMarker 2.0
Cell Ontology: CL:0000084
Papers: Single-cell analysis of mouse uterus at the invasion phase of embryo implantation. Cell & bioscience 2022 (PMID 35123575)
Tissue: Uterus
Condition: normal

Marker genes (2):
- Cd3e (CD3 antigen, epsilon polypeptide): experiment (PMID 35123575)
- Ptprc (protein tyrosine phosphatase receptor type C): experiment (PMID 35123575)
